# Gelatinous ascites

Organism: Homo sapiens
Source: Enrichr library Rare Diseases GeneRIF Gene Lists
Set type: genes associated with a disease
Resource: https://www.ncbi.nlm.nih.gov/gene/about-generif

Genes (16):
- CA2 (carbonic anhydrase 2)
- CDH1 (cadherin 1)
- CDH2 (cadherin 2)
- CTNNB1 (catenin beta 1)
- EPCAM (epithelial cell adhesion molecule)
- GNAS (GNAS complex locus)
- JUN (Jun proto-oncogene, AP-1 transcription factor subunit)
- KRAS (KRas proto-oncogene, GTPase)
- MCL1 (MCL1 apoptosis regulator, BCL2 family member)
- MUC16 (mucin 16, cell surface associated)
- MUC2 (mucin 2, oligomeric mucus/gel-forming)
- REG4 (regenerating family member 4)
- SATB2 (SATB homeobox 2)
- TGFB1 (transforming growth factor beta 1)
- TP53 (tumor protein p53)
- VIM (vimentin)
